Gene list: increased circulating total protein level
Species: Mus musculus (genes given as human orthologs)
Database: Harmonizome dataset MPO Gene-Phenotype Associations
Link: http://www.informatics.jax.org/searches/Phat.cgi?id=MP:0005568
Set type: phenotype
Association: gene-phenotype associations from phenotyping studies of knockout mice
Measurement: association by various assays depending on phenotype

Genes (12):
SLC12A1, KCNJ9, STK32A, SLCO1B3, WHRN, TM9SF4, SIRT4, RAB5C, CRH, KPTN, FAS, BAG3
